Pathway: Cinnarizine H1-Antihistamine Action
Species: Mus musculus
Database: SMPDB, Enrichment Map gene sets
Identifier: SMP0059110
Note: members projected from human orthologs

Genes (8):
- Gnaq (guanine nucleotide binding protein, alpha q polypeptide)
- Hrh1 (histamine receptor H1)
- Nfkb1 (nuclear factor of kappa light polypeptide gene enhancer in B cells 1, p105)
- Prkcb (protein kinase C, beta)
- Itpr1 (inositol 1,4,5-trisphosphate receptor 1)
- Plcb1 (phospholipase C, beta 1)
- Gng2 (guanine nucleotide binding protein (G protein), gamma 2)
- Gnb1 (guanine nucleotide binding protein (G protein), beta 1)
